Organism: Arabidopsis thaliana
Source: Gene Ontology annotations
Aspect: biological process
Further genes annotated only to more specific terms: 407
Evidence codes: IEA electronic annotation

Genes annotated directly: involved in, IEA (60):
AT1G32090 AT2G17000 AT2G17010 AT2G48060 AT4G00234 AT4G00290 AT4G02620 AT4G04340 AT4G22120 ATGLR1.2 CNBT1 CNGC1 CNGC10 CNGC11 CNGC12 CNGC13 CNGC14 CNGC16 CNGC17 CNGC18 CNGC19 CNGC3 CNGC4 CNGC5 CNGC6
CNGC7 CNGC8 CNGC9 DND1 ECA3 ERD4 GLR1.1 GLR1.3 GLR1.4 GLR2 GLR2.1 GLR2.2 GLR2.3 GLR2.4 GLR2.5 GLR2.6 GLR2.7 GLR2.8 GLR2.9 GLR3.3 GLR3.4 GLR3.5 GLR3.6 GLR5 GLUR2
HYP1 MSL10 MSL2 MSL3 MSL4 MSL5 MSL6 MSL9 OEP37 TPC1

GO term: monoatomic ion transmembrane transport
A process in which a monoatomic ion is transported across a membrane. Monatomic ions (also called simple ions) are ions consisting of exactly one atom.
Identifier: GO:0034220
Synonyms: ion membrane transport; transmembrane ion transport
Parent terms: is a monoatomic ion transport; is a transmembrane transport
Child terms with annotated genes: establishment or maintenance of transmembrane electrochemical gradient (1); monoatomic cation transmembrane transport (427); monoatomic anion transmembrane transport (30)
